# SYNE1

Organism: Homo sapiens
Source: Harmonizome dataset Pathway Commons Protein-Protein Interactions
Set type: interacting protein
Association: protein-protein associations from low-throughput or high-throughput protein-protein interaction data
Measurement: association by data aggregation

spectrin repeat containing, nuclear envelope 1. This gene encodes a spectrin repeat containing protein expressed in skeletal and smooth muscle, and peripheral blood lymphocytes, that localizes to the nuclear membrane. Mutations in this gene have been associated with autosomal recessive spinocerebellar ataxia 8, also referred to as autosomal recessive cerebellar ataxia type 1 or recessive ataxia of Beauce. Alternatively spliced transcript variants encoding different isoforms have been described. [provided by RefSeq, Jul 2008] (NCBI Entrez Gene Database, 23345)

Genes (1144):
A1CF, AARS1, ABAT, ABCA1, ABCA9, ABCB1, ABCF1, ABRA, ACAA1, ACACA, ACACB, ACAD9, ACLY, ACO2, ACOT8, ACP1, ACTB, ACTC1, ACTN1, ACTN4, ADAMTS20, ADNP, AGK, AGO1, AGO2,
AGPAT1, AHNAK, AHNAK2, AIFM2, AIMP1, AIMP2, AJAP1, AKAP1, AKAP8, ALDOA, ALDOC, ALKBH2, ALKBH5, ALPK3, ALYREF, ANLN, ANP32A, ANP32B, ANXA2, AP3D1, AP4B1, APC, APEX1, API5, APTX,
ARF1, ARFGAP1, ARG1, ARHGAP1, ARID3A, ARID3B, ARID4B, ARID5B, ARPC4, ASCC3, ASF1A, ASNS, ASPH, ATAD3A, ATAD3B, ATF2, ATIC, ATM, ATP2A2, ATP5F1A, ATP5F1B, ATP5F1C, ATP5F1D, ATP5PD, ATP5PO,
ATP6V1D, ATXN2L, AUH, BAHCC1, BANF1, BCAS2, BCLAF1, BICRA, BMI1, BMS1, BPTF, BRD10, BRWD1, BUB1, BYSL, BZW1, C19orf53, C1QBP, C4A, CACNA1G, CAD, CALCOCO2, CALD1, CAMK2G, CAND1,
CAPN1, CAPRIN1, CAVIN1, CAVIN3, CBFB, CCAR1, CCDC86, CCM2L, CCSER2, CCT2, CCT3, CCT4, CCT5, CCT6A, CCT7, CCT8, CDC26, CDC37, CDC42, CDC42EP1, CDC5L, CDC73, CDK2, CDK5, CDK5RAP2,
CDV3, CELF1, CENPV, CEP170, CEP55, CEP63, CFAP91, CFL1, CHAF1B, CHD3, CHERP, CHTF18, CIRBP, CKAP4, CKAP5, CLEC11A, CLIC1, CLSTN1, CLTC, CLTCL1, CMAS, CMSS1, CMYA5, CNBP, CNDP2,
CNOT11, CNOT4, CNP, CNTN5, COL17A1, COLGALT1, COPA, COPG1, CPSF1, CPSF2, CPSF6, CPSF7, CPT1A, CROCC, CRYBG1, CRYZ, CS, CSDE1, CSE1L, CSF1, CSMD2, CSTF1, CSTF2, CSTF3, CTBP1,
CTCF, CTNND1, CTR9, CTSD, CTTN, CUL3, CWF19L1, CWF19L2, CYBA, CYP2U1, DACT1, DAGLB, DAP3, DARS1, DAZAP1, DBR1, DCPH1, DDB1, DDB2, DDOST, DDRGK1, DDX1, DDX17, DDX18, DDX21,
DDX23, DDX24, DDX27, DDX28, DDX39A, DDX3X, DDX3Y, DDX47, DDX5, DDX50, DDX51, DDX54, DDX56, DDX6, DECR1, DECR2, DENND3, DENND6B, DHCR24, DHCR7, DHRS2, DHX15, DHX16, DHX29, DHX30,
DHX36, DHX37, DHX58, DHX9, DICER1, DIMT1, DIP2B, DIRAS2, DIS3, DIS3L2, DISC1, DIXDC1, DKC1, DLX4, DNAH8, DNAJB12, DNAJC13, DNAJC9, DNM1L, DPM1, DPY30, DR1, DRAP1, DSP, DTD1,
DTNBP1, DTYMK, DUS3L, DUSP15, DYNC1H1, DYNC1LI1, DYNLRB1, EBNA1BP2, ECPAS, EEF1A1, EEF1A1P5, EEF1A2, EEF1E1, EEF1G, EEF2, EFTUD2, EHHADH, EIF2AK2, EIF2S1, EIF2S2, EIF2S3, EIF3A, EIF3B, EIF3C, EIF3D,
EIF3E, EIF3F, EIF3G, EIF3H, EIF3I, EIF3K, EIF3L, EIF3M, EIF4A1, EIF4A3, EIF4B, EIF4G1, EIF4G3, EIF4H, ELAVL1, ELFN1, EMD, EMG1, ENO1, EP400, EPB41L1, EPC1, EPRS1, ERBIN, ERH,
ERI1, ERP44, ESF1, ESYT1, ESYT2, ETFA, ETV3, ETV6, EWSR1, EXOSC1, EXOSC4, EXOSC5, EXOSC6, EZH2, EZR, FAF2, FAM117B, FAM120A, FANCM, FAR1, FASN, FASTKD1, FASTKD2, FBL, FERMT2,
FERMT3, FGFBP1, FIP1L1, FIS1, FKBP1A, FLG2, FLNA, FLNB, FMR1, FN1, FOSL2, FOXC2, FOXK1, FRMD6, FRMPD4, FUBP1, FUBP3, FUS, FXR1, FXR2, FZD10, FZR1, G3BP1, G3BP2, G6PD,
GABRR1, GANAB, GAPDH, GARS1, GEMIN2, GEMIN4, GEMIN5, GFPT1, GNL2, GNL3, GOT1, GPATCH4, GPI, GPR158, GRSF1, GRWD1, GSK3B, GSN, GTF2I, GTF3C1, GTF3C2, GTF3C4, GTF3C5, GTPBP10, H1-0,
H1-1, H1-10, H1-2, H1-3, H1-4, H1-5, H2AC4, H2AZ1, H2BC14, H3-3A, H4C6, HACD3, HADHA, HADHB, HARS2, HCFC2, HDHD5, HDLBP, HEBP2, HERC5, HEXIM1, HIRA, HK1, HMGA1, HMGA2,
HMGB1, HMGB2, HMGB3, HNRNPA0, HNRNPA1, HNRNPA2B1, HNRNPA3, HNRNPAB, HNRNPC, HNRNPD, HNRNPDL, HNRNPF, HNRNPH1, HNRNPH2, HNRNPH3, HNRNPK, HNRNPL, HNRNPLL, HNRNPM, HNRNPR, HNRNPU, HNRNPUL1, HNRNPUL2, HOXA10, HOXB5,
HP1BP3, HPSE, HRNR, HSD17B4, HSDL2, HSP90AA1, HSP90AB1, HSP90B1, HSPA1B, HSPA5, HSPA8, HSPA9, HSPB1, HSPD1, HSPE1, HSPH1, HUWE1, HYOU1, IARS1, IDH1, IDH2, IFI16, IGF2BP1, IGF2BP2, IGF2BP3,
IL16, IL1B, ILF2, ILF3, IMMT, IMPDH2, INPP4B, INSM1, IPO7, IQGAP1, ISY1, ITGAL, JUN, JUP, KALRN, KANK2, KARS1, KCNG3, KCTD12, KHDRBS1, KHSRP, KIAA0319, KIF12, KIF20B, KIFC1,
KLF10, KMT2A, KPNA2, KPNB1, KRT10, KRT18, KRT19, KRT77, KRT8, KYNU, LAD1, LAMA5, LARP1, LARP4, LARS1, LAS1L, LBX2, LCN12, LDHA, LDHB, LGALS1, LGALS3BP, LGALS7B, LIG3, LIMS1,
LIN28B, LIN7C, LLGL2, LLPH, LMNA, LOX, LRP1B, LRPPRC, LRRC59, LSG1, LSM1, LSM14A, LSM14B, LSM2, LSM3, LSM4, LSM6, LSM7, LUZP1, LYAR, LYZ, MAGEB10, MAGI1, MAGT1, MAP1A,
MAP3K1, MAP3K5, MAP3K7, MAP4, MAP7D1, MARCKS, MARK2, MARS1, MAST4, MATN4, MATR3, MAX, MCF2L, MCF2L2, MCM3, MCM4, MCM5, MCTP2, MDH2, MED1, MED12L, MED14, METTL17, MFHAS1, MGME1,
MIB1, MICU1, MICU2, MIDEAS, MOGS, MORF4L2, MOV10, MPG, MPHOSPH10, MPO, MRGBP, MRM1, MRPL11, MRPL12, MRPL14, MRPL15, MRPL18, MRPL40, MRPL41, MRPL48, MRPS12, MRPS14, MRPS15, MRPS17, MRPS18B,
MRPS18C, MRPS2, MRPS22, MRPS23, MRPS26, MRPS27, MRPS28, MRPS31, MRPS34, MRPS35, MRPS7, MRPS9, MRTFA, MSH2, MSH3, MSH6, MSI2, MTDH, MTHFD1, MTREX, MTRF1, MUC3A, MUC5AC, MUSK, MYBBP1A,
MYC, MYH10, MYH9, MYO18A, MYO1D, MYOM1, NAA38, NACA, NAIP, NAP1L1, NARS1, NARS2, NAT10, NAV3, NCAPD3, NCOR1, NCOR2, NDE1, NDEL1, NELFB, NFIL3, NHERF1, NIF3L1, NIPSNAP1, NME1,
NME2, NME4, NOA1, NOC2L, NOC3L, NOC4L, NOM1, NOMO2, NONO, NOP14, NOP16, NOP53, NOP56, NOP9, NPC1L1, NPEPPS, NPM1, NPR1, NPTX2, NRDC, NSDHL, NSUN2, NUCLEOLIN, NUDT21, NUFIP2,
NUMA1, NUP98, NUSAP1, NXF1, OBSCN, OPA1, OPHN1, OTUB1, OTUD4, OXSR1, P4HB, PABPC1, PABPC3, PABPN1, PADI2, PAFAH1B1, PAK1IP1, PALD1, PARP1, PCBP1, PCBP2, PCK2, PDHA2, PDIA3, PDIA4,
PDLIM4, PDS5B, PECR, PEG10, PELP1, PES1, PFDN2, PFKL, PFKP, PFN1, PGD, PGK1, PGM2, PHB1, PHB2, PHF20, PHF6, PHGDH, PHLDB3, PITX2, PKLR, PKM, PKP3, PLA2G4A, PLCB3,
PLCD3, PLEC, PLEKHH1, PLK1, PLOD2, PLOD3, PLRG1, PML, PNKP, PNN, PNO1, PNPLA6, POLB, POLD1, POLDIP3, POLG, POLR1A, POLR1C, POLR1G, POLR2A, POLR2B, POLR2C, POLR2D, POLR2E, POLR2H,
POLR2I, POLR3A, POLR3B, POLR3C, POLR3E, POLR3F, POLRMT, POP1, POP4, PPA2, PPIG, PPIP5K2, PPP1CA, PPP1R10, PPP2R2D, PPP2R3B, PRDX1, PRDX2, PRDX3, PRDX4, PRDX6, PREX2, PRG4, PRKAR1B, PRKAR2A,
PRKDC, PRMT1, PRMT5, PRPF19, PRPF3, PRPF31, PRPF4, PRPF6, PRPF8, PRR11, PRRC2A, PRRC2C, PRXL2A, PSIP1, PSMA3, PSMA5, PSMA7, PSMB2, PSMC1, PSMC6, PSMD2, PSMD6, PSPC1, PTBP1, PTBP3,
PTCD1, PTCD3, PUF60, PUM3, PUS1, PYGB, QARS, QKI, QPCTL, RAB10, RAB11FIP5, RAB1A, RAB7A, RACK1, RAD50, RAG1, RALGAPA1, RAN, RAP2C, RARS1, RARS2, RBFA, RBFOX2, RBM10, RBM14,
RBM15, RBM17, RBM19, RBM22, RBM26, RBM27, RBM3, RBM39, RBM4, RBM42, RBMX, RECQL, RFC1, RFC2, RFC3, RFC4, RFC5, RFX7, RIMS2, RNASEH1, RNF149, RNF2, RNMT, RPA1, RPA2,
RPA3, RPL10, RPL10A, RPL11, RPL12, RPL13, RPL13A, RPL14, RPL15, RPL17, RPL18, RPL18A, RPL19, RPL21, RPL22, RPL23, RPL23A, RPL24, RPL26, RPL26L1, RPL27, RPL27A, RPL28, RPL29, RPL3,
RPL31, RPL32, RPL35, RPL35A, RPL36, RPL36A, RPL37, RPL37A, RPL38, RPL4, RPL5, RPL6, RPL7, RPL7A, RPL8, RPLP0, RPLP2, RPN1, RPP30, RPRD2, RPS10, RPS11, RPS12, RPS13, RPS14,
RPS15, RPS15A, RPS16, RPS17, RPS18, RPS19, RPS2, RPS20, RPS21, RPS23, RPS24, RPS25, RPS26, RPS27, RPS27L, RPS28, RPS29, RPS3, RPS3A, RPS4X, RPS4Y1, RPS4Y2, RPS5, RPS6, RPS7,
RPS8, RPS9, RPSA, RRM1, RRP12, RRP1B, RSL1D1, RTCA, RTCB, RTRAF, RUNX1, RUNX2, RUVBL1, RUVBL2, S100A10, SACS, SAMD9L, SARS1, SART1, SART3, SATB1, SBNO2, SDAD1, SDF4, SDHA,
SEC11C, SEC22B, SEC23A, SEPTIN7, SEPTIN9, SERBP1, SERPINH1, SETX, SF1, SF3A1, SF3A3, SF3B1, SF3B2, SF3B3, SF3B4, SF3B5, SFPQ, SGO2, SGPL1, SH3BP5, SH3RF1, SHANK2, SHE, SHMT2, SIN3A,
SIPA1L3, SLC1A3, SLC25A10, SLC25A3, SLC25A5, SLC25A6, SLC27A2, SLC3A2, SLC4A5, SLIRP, SLTM, SMARCA5, SMARCAL1, SMARCC1, SMC6, SMTN, SMYD4, SND1, SNRNP200, SNRNP70, SNRPA1, SNRPB2, SNRPC, SNRPD1, SNRPD2,
SNRPD3, SNRPF, SNX19, SOX15, SPATA31H1, SPATS2L, SPTAN1, SQOR, SREK1, SRP14, SRP9, SRPRB, SRSF1, SRSF11, SRSF2, SRSF3, SRSF4, SRSF5, SRSF6, SRSF7, SSB, SSBP1, SSR4, SSRP1, ST6GALNAC6,
STAU1, STOML2, STRAP, SUB1, SUCLG1, SUCLG2, SUN1, SUN2, SUZ12, SYMPK, SYNCRIP, TAF15, TAF2, TAGLN2, TARDBP, TARS2, TBL2, TCP1, TDG, TDRD5, TENM2, TERF2, TEX10, TEX2, TFAM,
TFB2M, THAP11, THRAP3, TIA1, TIAL1, TIMM44, TJP1, TKT, TMED10, TMEM109, TMEM131L, TMEM214, TMPO, TMPRSS11A, TMX1, TNFRSF18, TNIK, TNPO1, TNPO2, TNR, TNS2, TOP1, TOX4, TP53, TP53RK,
TPH1, TPI1, TPM1, TPP1, TRABD2A, TRAK1, TRAP1, TRIM25, TRIM28, TRIM29, TRMT112, TRMT6, TRMT61A, TRMT61B, TRPM1, TRRAP, TSLIG2, TSLIG3A, TSLIG3B, TSR1, TUBA1A, TUBA1B, TUBA1C, TUBA3C, TUBA4A,
TUBB, TUBB1, TUBB2A, TUBB3, TUBB4B, TUBB6, TUFM, TXN, U2AF1, U2AF2, U2SURP, UBA1, UBA52, UBC, UBE2L3, UBTF, UFL1, UGDH, UPF1, UQCRFS1, USP10, USP36, USP39, USP48, UTP14A,
UTP23, UTP3, VCL, VCP, VPS45, WDFY3, WDR1, WDR18, WIPF1, XKRX, XPA, XPO5, XRCC1, XRCC5, XRCC6, XRN2, XYLT1, YAF2, YBX1, YBX3, YWHAB, YWHAE, YWHAZ, ZBTB18, ZBTB40,
ZC3H15, ZC3H18, ZC3H4, ZC3H7B, ZC3HAV1, ZCCHC3, ZCCHC8, ZFHX3, ZFP91, ZNF106, ZNF326, ZNF354B, ZNF541, ZNF586, ZNF703, ZNF740, ZNF787, ZNFX1, ZZEF1

Link: http://www.ncbi.nlm.nih.gov/gene/23345
